# all-trans retinal 3,4-desaturase activity

Organism: Danio rerio
Source: Gene Ontology annotations
Aspect: molecular function
Evidence codes: IBA biological aspect of ancestor

Catalysis of the reaction: all-trans-retinal + 2 H+ + O2 + 2 reduced [adrenodoxin] = all-trans-3,4-didehydro retinal + 2 H2O + 2 oxidized [adrenodoxin].

Genes annotated directly (1):
- cyp27c1 (cytochrome P450 family 27 subfamily C member 1): enables, IBA

Identifier: GO:0061897
Parent terms: is a oxidoreductase activity, acting on paired donors, with incorporation or reduction of molecular oxygen
